Organism: Canis lupus familiaris
Source: Gene Ontology annotations
Aspect: molecular function
Evidence codes: IBA biological aspect of ancestor; IEA electronic annotation; ISS sequence or structural similarity

Genes annotated directly (1):
- GALK1: enables, IEA; IBA; ISS

GO term: galactokinase activity
Catalysis of the reaction: D-galactose + ATP = alpha-D-galactose 1-phosphate + ADP + 2 H+.
Identifier: GO:0004335
Parent terms: is a phosphotransferase activity, alcohol group as acceptor; is a carbohydrate kinase activity
